microRNA set: THRA
Species: Homo sapiens
Database: miEAA, miRTarBase mature

microRNAs (71):
hsa-miR-1263, hsa-miR-130a-3p, hsa-miR-130b-3p, hsa-miR-1321, hsa-miR-135b-3p, hsa-miR-140-3p, hsa-miR-143-5p, hsa-miR-149-3p, hsa-miR-15b-5p, hsa-miR-185-3p, hsa-miR-18a-5p, hsa-miR-2276-5p, hsa-miR-28-5p, hsa-miR-301a-3p, hsa-miR-301b-3p, hsa-miR-3139, hsa-miR-3174, hsa-miR-330-3p, hsa-miR-3663-5p, hsa-miR-3666, hsa-miR-3688-5p, hsa-miR-375-3p, hsa-miR-4270, hsa-miR-4278, hsa-miR-4295,
hsa-miR-4441, hsa-miR-4473, hsa-miR-4487, hsa-miR-454-3p, hsa-miR-4671-3p, hsa-miR-4675, hsa-miR-4707-3p, hsa-miR-4716-3p, hsa-miR-4723-5p, hsa-miR-4728-5p, hsa-miR-4731-5p, hsa-miR-4739, hsa-miR-4741, hsa-miR-4756-5p, hsa-miR-5004-5p, hsa-miR-5698, hsa-miR-574-5p, hsa-miR-615-5p, hsa-miR-6499-3p, hsa-miR-6732-5p, hsa-miR-6749-3p, hsa-miR-6754-5p, hsa-miR-6764-3p, hsa-miR-6785-5p, hsa-miR-6794-5p,
hsa-miR-6795-3p, hsa-miR-6805-5p, hsa-miR-6824-3p, hsa-miR-6825-5p, hsa-miR-6826-3p, hsa-miR-6846-5p, hsa-miR-6848-5p, hsa-miR-6867-5p, hsa-miR-6869-5p, hsa-miR-6870-5p, hsa-miR-6883-5p, hsa-miR-6887-3p, hsa-miR-708-5p, hsa-miR-7106-5p, hsa-miR-7111-5p, hsa-miR-7152-3p, hsa-miR-7154-3p, hsa-miR-765, hsa-miR-7974, hsa-miR-877-5p, hsa-miR-891a-3p
